GO term: 4-hydroxy-3-all-trans-polyprenylbenzoate oxygenase activity
Species: Aspergillus nidulans FGSC A4
Database: Gene Ontology annotations
Description: Catalysis of the reaction: 4-hydroxy-3-all-trans-polyprenylbenzoate + 2 H+ + O2 + 2 reduced [2Fe-2S]-[ferredoxin] = 3,4-dihydroxy-5-all-trans-polyprenylbenzoate + H2O + 2 oxidized [2Fe-2S]-[ferredoxin].
Identifier: GO:0106364
Parent terms: is a oxidoreductase activity, acting on paired donors, with incorporation or reduction of molecular oxygen, reduced iron-sulfur protein as one donor, and incorporation of one atom of oxygen
Aspect: molecular function
Evidence codes: IEA electronic annotation

Genes annotated directly (1):
- COQ6: enables, IEA
